Relations of Homo sapiens ALDH18A1 in MSigDB transcription factor motif sets, through Pathway Commons

ALDH18A1 has its expression controlled by CREB1; GATA1; MYC; MYCN.